# autosomal recessive distal hereditary motor neuronopathy 1

Organism: Rattus norvegicus
Source: Alliance of Genome Resources disease annotations
Evidence codes: IEA electronic annotation

A spinal muscular atrophy characterized by autosomal recessive inheritance of severe respiratory distress resulting from diaphragmatic paralysis that predominantly involves the upper limbs and distal muscles that has material basis in homozygous or compound heterozygous mutation in the IGHMBP2 gene on chromosome 11q13.

Associated genes (1):
- Ighmbp2 (immunoglobulin mu DNA binding protein 2): implicated via orthology, IEA based on HCS1 (Sce), IGHMBP2 (Hsa), Ighmbp2 (Mmu)

Identifier: DOID:0111064
Synonyms: autosomal recessive distal spinal muscular atrophy 1; autosomal recessive spinal muscular atrophy with respiratory distress; DHMN6; diaphragmatic spinal muscular atrophy; distal hereditary motor neuronopathy, autosomal recessive 1; distal hereditary motor neuronopathy, Harding type VI
Parent terms: is a autosomal recessive distal hereditary motor neuronopathy; is a newborn respiratory distress syndrome
